Relations of Homo sapiens TMLHE in MSigDB transcription factor motif sets, through Pathway Commons

TMLHE has its expression controlled by MAZ; SP1; STAT5A; STAT5B.